# positive regulation of T cell migration

Organism: Xenopus tropicalis
Source: Gene Ontology annotations
Aspect: biological process
Evidence codes: IBA biological aspect of ancestor

Any process that activates or increases the frequency, rate or extent of T cell migration.

Genes annotated directly (2):
- dock8 (dedicator of cytokinesis 8): involved in, IBA
- tnfrsf14 (TNF receptor superfamily member 14): involved in, IBA

Further genes annotated to more specific terms (2):
oxsr1, stk39

Identifier: GO:2000406
Synonyms: positive regulation of T lymphocyte migration; positive regulation of T-cell migration; positive regulation of T-lymphocyte migration
Parent terms: is a positive regulation of lymphocyte migration; is a regulation of T cell migration
Regulates: positively regulates T cell migration
Child terms with annotated genes: positive regulation of T cell chemotaxis (2)
